# PIP2(22:5(7Z,10Z,13Z,16Z,19Z)/16:0)

Organism: Homo sapiens
Source: Harmonizome dataset HMDB Metabolites of Enzymes
Set type: metabolite
Association: protein-metabolite associations by manual literature curation
Measurement: association by literature curation

Genes (80):
PIGZ, PIGG, ATP10B, PLCH1, PLCB2, PITPNM3, ATP11C, ATP8B1, PIGH, ATP9A, PIK3CD, PLCH2, INPPL1, PIP4P2, ASAP1, ATP8A1, PLCE1, PITPNM2, PIGO, TPTE2, PISD, PIGQ, PITPNC1, ACAP1, PLTP,
PIK3C3, PIK3CB, PTDSS2, ATP10A, PITPNM1, PIGX, ATP8B3, ATP8B4, PLCB3, INPP5D, PLCB1, ATP11A, PTDSS1, PLEKHA8, PIGW, PIGN, PLCB4, PLCD4, PITPNA, ATP8A2, PREX1, PLCG2, PLCXD1, PIK3CA, PIGF,
PIGA, PITPNB, PIP4P1, PLSCR5, PLCD3, PIGY, PIGC, PTEN, ATP10D, PIGS, PLSCR3, ATP11B, CAVIN2, ATP8B2, PIGL, PIGM, PIGT, PLSCR4, PIGU, PLCXD2, PLCXD3, PLA1A, PLSCR2, PIK3CG, PIGV,
PIGB, PLSCR1, PLCG1, PLCZ1, PLCD1

Link: http://www.hmdb.ca/metabolites/HMDB10146
